Transcription factor: ETV1 (ETS variant transcription factor 1)
Species: Homo sapiens
Database: TFLink, small-scale evidence

Targets (3):
- AR (androgen receptor): inferred by curator [TRRUST]; PMID 19789348, 17505060, 29087512
- CAT (catalase): chromatin immunoprecipitation assay, inferred by curator [GTRD, TRRUST]; PMID 19763505, 29087512, 27924024
- GLYAT (glycine-N-acyltransferase): inferred by curator [TRRUST]; PMID 19763505, 29087512
